# negative regulation of endopeptidase activity (GO:0010951)

Organism: Drosophila melanogaster
Source: FlyEnrichr library GO Biological Process GeneRIF Predicted zscore
Set type: genes predicted for the term from their co-expression with genes already linked to it

Genes (11):
ec, ed, fj, Inx2, Inx3, mth, robo2, shg, Src42A, Tollo, Wnt5
